hsa-miR-27a
Homo sapiens, Harmonizome dataset TargetScan Predicted Nonconserved microRNA Targets

Link: http://www.targetscan.org/cgi-bin/targetscan/vert_70/targetscan.cgi?mirg=hsa-miR-27a
Set type: microRNA
Association: target gene-microRNA associations predicted using nonconserved miRNA seed sequences
Measurement: association by computational motif search

Genes (375):
RGPD6, GLYATL1, GTF2H2, TMEM184A, PPM1B, TPR, CMKLR1, MS4A7, SLC9B1, DYNC2LI1, MXI1, SSTR1, TMA7, WDCP, PF4V1, CLEC1A, PSPC1, CIAO1, MTARC1, RGPD5, GTF2H2C, GTF2H2C_2, NSG1, RTKN2, ALKAL1,
ZNF124, TRIM50, ALG10, LIPT2, MTMR8, ZNF619, TMEM126B, GXYLT1, ASB11, ZSCAN26, ZNF81, RAD9B, GPAM, ADORA1, TERB2, TMEM41B, PF4, FAS, ARHGEF38, ACTR8, SLC9A4, MTERF1, ABCB5, WDR35, ABITRAM,
YPEL1, TCHH, INPP4A, PELI1, MCPH1, LCN8, ARHGEF26, DNA2, HCRTR1, RPF1, KRTAP13-2, APOOL, AGBL3, MAGEC1, HDAC9, ANKRD36B, ZNF350, BNIP3, CCNC, BEST1, MCM9, C2CD4A, ZNF737, ARHGAP5, HSD17B12,
PLG, SNRNP27, ZNF100, ZNF230, SCAMP1, TOR2A, KDM4C, PCLO, MED28, ZIC1, NECAB1, SEH1L, NRG1, MRPS25, GTF2H5, SLU7, SLC24A1, SYK, CNTLN, ECT2L, KCTD14, KATNBL1, DCHS2, HSBP1L1, AOX1,
ZNF678, SEC61A1, MYT1, RAD1, MNDA, RIGI, POLR2J2, LBR, TMTC4, ZBED11, SNX25, AFAP1L2, CAP2, MYSM1, ATP1A2, AKR7A2, TCEA1, PDE6B, THOC1, CEP57L1, ENTREP3, USP51, PAX3, CRISP2, CLEC12A,
RRP8, PRR16, TCAIM, LGALS8, SLC46A1, LAX1, RSPO3, ARHGAP21, ZNF510, ARL13B, TAF9, ZNF140, CCNI2, CFAP126, COX6C, TLCD5, ITSN2, AKIRIN1, SPATA16, HSPA1L, WNT16, CORIN, SEPTIN8, UTP25, NOD1,
PIKFYVE, HYDIN, CTU1, DIS3, SUSD5, IQCB1, NRXN1, DAP3, ZWINT, PPP6C, ABCC4, ALDH4A1, VPS13A, STOX1, NCKAP5, CRB1, MAGEF1, FHIP2A, FCRL2, C14orf93, NUP133, ZNF627, CAB39L, CYSLTR2, SDR39U1,
KCNJ16, PAXBP1, NDUFC2-KCTD14, SLC13A3, DPY19L4, AARD, ZEB1, STPG1, TTC39B, SLC46A3, ZNF329, TCHP, OSTM1, BBS7, POLR3G, SLC36A2, PLEKHA5, P2RY8, HERC3, GEM, HDHD2, PPIL6, HEATR5A, APCDD1L, RHOT1,
ZNF470, MPP7, TSLP, DFFA, TMEM87A, UBE2L6, STARD7, PM20D1, TSPAN1, HLA-DRA, MCTP2, UFL1, RBMXL1, SMIM14, IQCH, SLC25A40, TRIP11, ZNF708, NME9, TICRR, EXPH5, CFL2, SLC25A21, INIP, IGLON5,
HCAR1, UBA5, HEMK2, TENT5D, VOPP1, TMPO, TXN2, CEP76, CXCL11, ZNF334, IL6R, UBE3D, TMEM68, KATNA1, ZNF577, NMB, PCNX4, SENP6, DDHD2, FGF7, MKRN3, NSA2, PLPP6, KLHL5, DNAJC12,
PRLR, QRICH1, FN1, MRS2, GRPEL2, ASB3, OGA, DDX5, EXOSC1, PPP1R27, PPAT, TRIM5, MMS22L, PLEKHM3, GLRX5, PLA2G15, DGKB, RNF103, ANKRD18A, FAR2, SMARCA1, ZNF366, MACC1, KMT5A, TPT1,
SCD5, PROCR, ARL2BP, VEPH1, WIPF3, EIF2A, GINS1, TRIM37, ERLEC1, MAGI3, SEMA4D, HSPA12B, PCDHB12, PITHD1, NUDT6, GEMIN8, CPNE8, ZNF540, ATG10, SPIDR, ZNF75A, URB1, IL1RAP, PTAR1, CEP112,
DHTKD1, RFXAP, CDADC1, EXD2, ERO1A, MFSD6, PUS7L, ZNF780B, STBD1, EXOC5, SLC18B1, DBF4B, MSTO1, EXOC2, KRTAP4-5, DAZAP2, IQGAP2, PAXIP1, CEP128, SYNPO2, DOCK8, CAPZA1, SLC47A1, ENOX1, ACVR1,
TSPAN6, TMOD2, C8orf88, CNOT11, MAP1S, C5orf63, LCOR, FAM171A1, ZNF667, GDA, CCDC85A, PTCD2, SBF2, RSPO2, ATG4C, PHF5A, KDM3A, ARSJ, PIGR, SOX1, AP3D1, GOLGA6C, C20orf202, CLDN3, MLPH,
DNAJC19, WDR36, CHCHD7, TKFC, PCDHA9, ZNF431, ENPP5, FOXA3, LINC02693, EIF1AY, EBI3, RBP5, FANCD2OS, C1QL3, ZNF28, ALCAM, ATXN10, ZNF385C, C2orf80, RORB, FBXO30, CALCRL, PLA2R1, ZBED10P, ID2
